# positive regulation of protein transport

Organism: Homo sapiens
Source: Gene Ontology annotations
Aspect: biological process
Evidence codes: IDA direct assay; IEA electronic annotation; ISS sequence or structural similarity

Any process that activates or increases the frequency, rate or extent of the directed movement of a protein into, out of or within a cell, or between cells, by means of some agent such as a transporter or pore.

Genes annotated directly (2):
- TNF (tumor necrosis factor): involved in, IDA PMID:15310755; IEA
- CHP1 (calcineurin like EF-hand protein 1): involved in, ISS

Further genes annotated to more specific terms (223):
HDAC3, BAG3, PRKD1, AKT1, C1QTNF3, ZIC1, ADCY8, PRKACB, CD33, TRPM5, B3GAT3, SIRT6, VAMP2, IPO5, TRIM28, EFCAB7, UCN3, HYAL2, C2CD2L, RIPOR1, EP300, FLNA, TREM2, TGFB1, PPIA,
DMAP1, RAPGEF4, OAZ3, VPS35, DNM1L, MYH10, ANG, PPARG, TUNAR, EDEM1, PRR5L, GNAS, TRPA1, ABCG1, FGA, UBR5, KIF20B, PIK3R2, TGFB3, TLR4, POFUT3, CAMK1, GHRL, ZC3H12A, RAPGEF3,
BCAP31, IRS2, TCF7L2, AKAP5, BAD, XPO4, RXRA, ABCC8, MCU, HNF1A, ARRB1, SIRT3, GOLPH3L, NR0B2, OXCT1, CACNA2D1, RAC1, VPS28, CD2AP, TENM1, AACS, APBB1, STX4, RPH3AL, TMEM97,
INS, VEGFC, NEUROD1, MIR199B, APBB3, DYNLL1, PPARD, GIPR, TM7SF3, MDM2, RAN, ASPH, NR1H4, NNAT, FGB, BAIAP3, TRPM4, FFAR1, GLUD1, SYBU, ECT2, EDEM2, NLGN2, FAM170A, RAB29,
CEP131, POFUT4, GCK, MRGPRE, SFN, IGF1, CDH1, MAVS, F2RL1, OR51E2, MYRIP, PPP3CB, IL1A, PRKACA, CDK1, SLC2A2, CEP290, ABAT, TGFB2, DOC2B, ALDOA, RBP4, IL1B, EMD, OAZ1,
XBP1, FRMD4A, CACNG4, TMED10, YWHAE, PDX1, FGG, BLK, ARF6, PSMD9, NADK, PLK3, ATP13A2, CNST, LINC01134, JUP, HSP90AA1, ZPR1, OAZ2, NKX6-1, ISL1, PIK3R1, PCM1, RUFY3, SYTL4,
BSG, CASR, PRKN, ANKRD1, RACK1, HCAR2, PCK2, GSK3B, CHP2, PGRMC1, CHRM1, GPRC6A, CLN3, ATP2C1, PRP4K, ACSL3, WLS, CARTPT, PRKACG, ANXA13, ZDHHC2, PRKCD, PLA2G6, LRRC8A, CAPN10,
UNC13B, TARDBP, ACSL4, NMU, CAMP, MYO18A, GPER1, GAS6, APOE, IER3IP1, ACHE, ANP32B, ZFAND1, HLA-DRB1, MLXIPL, LEP, SLC30A8, EXPH5, OSBP, APP, BMP6, GCG, TMEM181, GOLPH3, ADAM8,
ADAM9, EFNA5, IL13, PPID, PDCD10, ADORA2A, SOX4, MLLT6, SMAD3, RBM22, TPR, TLR2, RFX6, GPLD1, TSG101, ICE1, PTPN23, CD38, HCLS1, PRKCA, PCNT, PLA2G1B, JAK2

Identifier: GO:0051222
Synonyms: up regulation of protein transport; up-regulation of protein transport; upregulation of protein transport
Parent terms: is a positive regulation of transport; is a regulation of protein transport; is a positive regulation of protein localization; is a positive regulation of establishment of protein localization
Regulates: positively regulates protein transport
Child terms with annotated genes: positive regulation of Golgi to plasma membrane protein transport (6); positive regulation of protein secretion (138); positive regulation of intracellular protein transport (74); positive regulation of lipoprotein transport (5); positive regulation of retrograde protein transport, ER to cytosol (3); positive regulation of protein import (1); positive regulation of ubiquitin-dependent endocytosis (2)
